# FOXP1 (forkhead box P1)

Organism: Homo sapiens
Source: ChEA3 tissue library, heart
Content: genes co-expressed with the factor in samples of this tissue

Co-expressed genes (300):
PCF11 THOC2 PTK2 KMT2A SDE2 SNX27 LIG3 ANKRD12 SLTM RBM15 KANSL3 ZNF397 SAFB2 VPS33A GRPEL2 ZNF277 CLASP1 PGGT1B AGPAT5 SHROOM4 ST8SIA1 GPCPD1 TBC1D15 ELP4 SSH1
MMD AC004381.6 PHACTR2 SMC4 ZNF607 PAPOLA PEDS1 ANO6 STRN BRD4 KPNA1 GUCY1B1 HERC5 EIF5A2 C9orf78 DKK2 CASP3 KRI1 PLA2G12A PHF3 SLA2 TLR3 ST20 DARS1 TMCO5B
BEND2 PRUNE1 IKBKGP1 PHTF2 UBE3A TMOD3 RP11-424C20.2 AC019109.1 ADAM5 P2RY10 TATDN1 SARNP SKINT1L SNURF FAM20B RP11-458D21.5 ISLR2 TMCC2 VAMP8 GOSR1 ACSL4 CYP27A1 CNTRL ZKSCAN3 ABCB6
ZNF236 H2AC8 ADO BTBD7 SLC35D1 CCDC92 MAPK6 ERC1 MTND4P35 RUNX1T1 SRP9 CAPN15 NIPBL LATS1 GSK3B PCMTD1 ZNF445 ABI2 MTRFR STAT5B RBM26 CEP43 MPHOSPH9 ANKRD17 CDC42BPB
TMEM50A ATAD2B EMSY JMJD1C PDS5B MBD5 CSPP1 GATAD2B C6orf62 RUFY2 ZNF521 MDM4 MSH5 TUT4 ZNF557 RAPGEF6 TJP1 MXD1 CENPC KNL1 ATG2B PIK3C3 CFAP221 WDFY3 ZNF562
SETD2 FMNL3 DMTF1 KANSL1 TNRC6B MLLT10 ZNF426 SYNRG ILF2 TTC28 BDP1 ZNF430 PF4 SPICE1 TCEANC2 NXF1 PLCB1 NR2C2 RAPGEF2 RAD54L2 SMARCA5 TMEM170A UBE2A ARID2 TEX264
MRPL42 ZNF451 FRMD3 FRMD4B GPALPP1 NMT1 HELB UBN2 ATF7IP SMG1 PBX1 PEAR1 DNAH11 CNTLN ZNF431 KMT2E CHD2 DGKH NOL9 CCDC88A RTTN ANGEL2 PTBP2 ZNF318 NCBP3
DEPDC5 AP1S2 HACE1 KIN TRAPPC2 MAGI3 CYB5R5 KPNA6 CEP290 ZNF207 MAVS RBM33 MTPAP JARID2 TBC1D5 QSER1 ZNF407 RSF1 PHACTR4 LIN54 CTNND1 SSBP2 PNKD GPATCH2 WDR27
CEP95 TNRC6C NHSL2 DCLRE1C ZNF587 CHD6 ATXN2 TCF12 ZNF507 AGO3 EPC1 SOX5 UTRN ZNF226 SENP5 NCBP1 CDK13 SPTBN1 MED17 SEC24B TNIK ZNF660 SLC60A2 TMTC2 BTBD18
NCOA6 RSBN1 PCDHA4 NUP133 GAS2L3 PHC3 ICE2 ZNF250 ELF2 HIVEP1 RPRD2 CISH RBL1 CCDC122 LMBR1 TRMT10B CCNT2 CELF1 PRKCB XRCC2 PPIAL4G SUPT20H ZNF714 KMT5B ZNF429
OXNAD1 ZFP82 CNOT6 BRD10 NPHP3 BOD1L1 TAMM41 GON4L MYO9A CEP350 CCDC30 FAM193A ZFP14 TPST2 EFHC1 USP8 GABPB1 S100PBP U2SURP PUM1 DCP1B NSD3 CDKAL1 RNFT2 ATRX
ZNF644 STK3 ZFAND3 ZNF532 RBM41 DCAF10 WDFY2 RNF111 LEMD3 QRSL1P3 HNRNPRP1 MAGI1 ALG9 UGT1A1 ZBED6 SOS1 REST ATF2 BPTF SCAF8 TP53BP1 MARCHF6 MLH3 TNKS RSPRY1
